# eye photoreceptor cell differentiation (GO:0001754)

Organism: Homo sapiens
Source: miEAA, GO Annotations indirect mature

microRNAs (197):
hsa-let-7a-5p, hsa-let-7c-5p, hsa-let-7e-5p, hsa-miR-106a-5p, hsa-miR-106b-5p, hsa-miR-1178-3p, hsa-miR-1181, hsa-miR-1199-5p, hsa-miR-1234-3p, hsa-miR-124-3p, hsa-miR-124-5p, hsa-miR-1249-5p, hsa-miR-125a-5p, hsa-miR-125b-5p, hsa-miR-1281, hsa-miR-1285-5p, hsa-miR-1288-5p, hsa-miR-1297, hsa-miR-1304-3p, hsa-miR-130b-3p, hsa-miR-1343-3p, hsa-miR-138-2-3p, hsa-miR-1470, hsa-miR-147a, hsa-miR-148a-3p,
hsa-miR-150-5p, hsa-miR-155-5p, hsa-miR-17-5p, hsa-miR-181a-5p, hsa-miR-186-3p, hsa-miR-1915-3p, hsa-miR-195-5p, hsa-miR-197-3p, hsa-miR-1976, hsa-miR-200a-3p, hsa-miR-20a-5p, hsa-miR-20b-5p, hsa-miR-21-3p, hsa-miR-21-5p, hsa-miR-216b-5p, hsa-miR-223-3p, hsa-miR-23a-3p, hsa-miR-23a-5p, hsa-miR-23b-5p, hsa-miR-24-3p, hsa-miR-26a-5p, hsa-miR-26b-5p, hsa-miR-29b-1-5p, hsa-miR-29b-3p, hsa-miR-3135b,
hsa-miR-3187-3p, hsa-miR-3199, hsa-miR-32-5p, hsa-miR-323a-3p, hsa-miR-337-3p, hsa-miR-340-5p, hsa-miR-3652, hsa-miR-365a-5p, hsa-miR-365b-5p, hsa-miR-3664-5p, hsa-miR-3689d, hsa-miR-3690, hsa-miR-371b-3p, hsa-miR-375-3p, hsa-miR-3911, hsa-miR-410-5p, hsa-miR-4254, hsa-miR-4270, hsa-miR-4279, hsa-miR-4430, hsa-miR-4435, hsa-miR-4438, hsa-miR-4441, hsa-miR-4465, hsa-miR-4485-5p,
hsa-miR-4494, hsa-miR-4510, hsa-miR-4516, hsa-miR-4529-5p, hsa-miR-4639-3p, hsa-miR-4653-3p, hsa-miR-4684-5p, hsa-miR-4685-5p, hsa-miR-4693-3p, hsa-miR-4699-3p, hsa-miR-4701-5p, hsa-miR-4716-5p, hsa-miR-4720-3p, hsa-miR-4722-3p, hsa-miR-4726-3p, hsa-miR-4728-3p, hsa-miR-4735-5p, hsa-miR-4768-5p, hsa-miR-4775, hsa-miR-4778-3p, hsa-miR-4779, hsa-miR-4781-3p, hsa-miR-4797-5p, hsa-miR-4804-3p, hsa-miR-493-5p,
hsa-miR-498-5p, hsa-miR-499b-5p, hsa-miR-5001-3p, hsa-miR-500b-3p, hsa-miR-501-5p, hsa-miR-5186, hsa-miR-5193, hsa-miR-519a-3p, hsa-miR-519d-3p, hsa-miR-520c-3p, hsa-miR-520g-3p, hsa-miR-520h, hsa-miR-532-5p, hsa-miR-544a, hsa-miR-548e-5p, hsa-miR-548n, hsa-miR-548p, hsa-miR-548s, hsa-miR-5581-3p, hsa-miR-5681a, hsa-miR-5702, hsa-miR-574-5p, hsa-miR-576-5p, hsa-miR-583, hsa-miR-588,
hsa-miR-590-3p, hsa-miR-6077, hsa-miR-6083, hsa-miR-6127, hsa-miR-6128, hsa-miR-6129, hsa-miR-6130, hsa-miR-6133, hsa-miR-6134, hsa-miR-615-5p, hsa-miR-618, hsa-miR-644a, hsa-miR-6501-3p, hsa-miR-6504-3p, hsa-miR-6507-5p, hsa-miR-6513-3p, hsa-miR-660-3p, hsa-miR-6727-3p, hsa-miR-6728-3p, hsa-miR-6736-3p, hsa-miR-6747-3p, hsa-miR-6749-3p, hsa-miR-6751-3p, hsa-miR-6754-5p, hsa-miR-6760-5p,
hsa-miR-6762-3p, hsa-miR-6764-5p, hsa-miR-6778-3p, hsa-miR-6783-3p, hsa-miR-6787-3p, hsa-miR-6789-3p, hsa-miR-6791-3p, hsa-miR-6794-3p, hsa-miR-6797-5p, hsa-miR-6807-5p, hsa-miR-6809-3p, hsa-miR-6829-3p, hsa-miR-6830-5p, hsa-miR-6833-3p, hsa-miR-6836-3p, hsa-miR-6837-5p, hsa-miR-6840-3p, hsa-miR-6845-3p, hsa-miR-6847-5p, hsa-miR-6851-5p, hsa-miR-6852-5p, hsa-miR-6854-5p, hsa-miR-6867-5p, hsa-miR-6871-3p, hsa-miR-6872-3p,
hsa-miR-6873-5p, hsa-miR-6875-3p, hsa-miR-6878-5p, hsa-miR-6880-5p, hsa-miR-6890-3p, hsa-miR-7110-3p, hsa-miR-7113-5p, hsa-miR-7151-3p, hsa-miR-7158-5p, hsa-miR-744-5p, hsa-miR-7847-3p, hsa-miR-8052, hsa-miR-8062, hsa-miR-874-3p, hsa-miR-877-3p, hsa-miR-922, hsa-miR-92a-3p, hsa-miR-93-5p, hsa-miR-939-3p, hsa-miR-9500, hsa-miR-99a-3p, hsa-miR-99b-3p
